Organism: Drosophila melanogaster
Source: Alliance of Genome Resources disease annotations
Evidence codes: IEA electronic annotation

Associated genes (14):
- Jheh1 (Juvenile hormone epoxide hydrolase 1): implicated via orthology, IEA based on EPHX1 (Hsa)
- Gpxl (Glutathione peroxidase-like): implicated via orthology, IEA based on GPX1 (Hsa)
- Jheh3 (Juvenile hormone epoxide hydrolase 3): implicated via orthology, IEA based on EPHX1 (Hsa)
- HDAC4 (Histone deacetylase 4): implicated via orthology, IEA based on HDAC9 (Hsa)
- mei-41 (meiotic 41): implicated via orthology, IEA based on MEC1 (Sce)
- Lerp (lysosomal enzyme receptor protein): marker via orthology, IEA based on IGF2R (Hsa)
- trx (trithorax): implicated via orthology, IEA based on KMT2A (Hsa)
- CG14882 (uncharacterized protein): implicated via orthology, IEA based on MTRR (Hsa)
- Dredd (Death related ced-3/Nedd2-like caspase): implicated via orthology, IEA based on CASP10 (Hsa)
- mim (missing-in-metastasis): implicated via orthology, IEA based on Mtss1 (Mmu)
- AnxB11 (Annexin B11): marker via orthology, IEA based on ANXA7 (Hsa)
- okr (okra): implicated via orthology, IEA based on RAD54L (Hsa)
- CycD (Cyclin D): implicated via orthology, IEA based on CCND1 (Hsa)
- Jheh2 (Juvenile hormone epoxide hydrolase 2): implicated via orthology, IEA based on EPHX1 (Hsa)

Further genes annotated to more specific terms (139):
tj, Cyp9f3, Cyp6a19, nonA-l, CG9095, Kdsr, Clamp, Cyp6a23, CG5969, spok, Cyp18a1, C15, Cyp303a1, Cyp9b1, Ercc1, Hex-t2, ARY, Idgf3, GstT3, spo, Idgf4, Cyp9h1, Cht9, Idgf5, Cyp6w1,
Cont, Sdc, Stat92E, Ance-2, Cyp6v1, zfh1, Mdr65, htl, Cyp6a8, CG7560, CG9436, Pc, GstT2, Nup98-96, Set2, Cyp6a9, sima, Calr, p53, DNAlig4, CG6788, GstT4, Diap2, roq, Mdr49,
nbs, Idgf1, Idgf6, Hex-A, Cyp9f2, XRCC1, Ccn, fs(1)h, robo1, CG10621, tbrd-1, Cyp304a1, Hex-C, N, Ance, Ranbp21, Acer, robo3, Myd88, Cht10, Cyp6a13, RagC-D, FoxP, Ance-5, Pvr,
Dcr-1, Tg, robo2, CG34355, Cyp6d4, SPARC, Dis3, HLH3B, btl, Idgf2, Kdm2, knk, Sod2, nonA, Cyp6a18, Ts, Jra, Blimp-1, Vha55, Xpd, hop, Cyp6g1, spn-B, RpL10, ry,
CG13950, Cyp6a17, Myb, Smurf, Cht7, Cyp305a1, Myc, E(z), Abl, Galphas, Cbl, Mdr50, CG10863, RpL5, Ance-4, RpL11, Nup358, Btk, Diap1, mei-P26, Cyp6a14, gpp, GstT1, Cyp6a20, Ance-3,
CG10283, Nop60B, Cyp9c1, Cyp9b2, Cph, Bhmt, Cyp6g2, Cyp6d2, CG10226, Cyp6a16, Ku80, Ras85D, cact, Rrp4

Disease: non-Hodgkin lymphoma
A lymphoma that is characterized as any kind of lymphoma except Hodgkin's lymphoma.
Identifier: DOID:0060060
Synonyms: diffuse lymphoma; diffuse lymphomas; diffuse mixed cell lymphoma; diffuse mixed-cell lymphomas; diffuse mixed small and large cell lymphoma; Diffuse Small Cleaved Cell Lymphoma
Parent terms: is a lymphoma
Child terms with annotated genes: T-cell non-Hodgkin lymphoma (33); B-cell lymphoma (123)
